Gene list: MP_INCREASED_SPLEEN_WHITE_PULP_AMOUNT
Species: Mus musculus
Database: MSigDB 2026.2.Mm, Mammalian Phenotype Ontology
Description: increase in the quantity of the parenchymatous tissue of the spleen that surrounds splenic blood vessels, consists of compact masses of lymphatic cells and is where foreign material removed from the blood is used to initiate an immune reaction that results in the production of antibodies
Exact source: MP:0008478

Members (25):
Apcs, B3gnt5, Bhlhe40, Bub1b, Cdkn2a, Cdkn2c, Dido1, Dusp22, Flt3, Foxp3, Grk6, Ighm, Ikzf1, Lyn, Mfge8, Mxi1, Ptprc, Rbm38, Slc4a4, Steap3, Tbrg1, Tnfaip8l2, Tnfrsf13b, Tnip1, Tom1l2
